PMC2817383 F4
Homo sapiens, Enrichr library PFOCR Pathways 2023

Study: PMC2817383
Set type: genes read from a pathway figure of a published paper
Resource: https://pfocr.wikipathways.org/

Genes (9):
DUSP16, IL33, LIF, LPP, MIP, MYD88, PTGES, STAT2, STAT3
